Transcription factor: WT1 (WT1 transcription factor)
Species: Homo sapiens
Database: ChEA3 tissue library, cervix
Content: genes co-expressed with the factor in samples of this tissue

Co-expressed genes (300):
GPC6, FGF7, ANGPTL2, PRRX1, CD248, WNT2, CXCL12, PDGFRA, CPXM1, COL1A2, SERPINF1, PWWP3B, FMOD, PCDHB3, DCN, COL24A1, MAP1A, TMOD1, VAT1L, FAM162B, MAPK10, SLC40A1, C1R, HOXD13, C1S,
XPNPEP2, RNF144A, PCDHA3, ZEB1, FAM20A, SLC2A10, RP11-578F21.10, ADAM33, PLPP4, PCDHA6, SALL1, SNX9, CYBRD1, PCDHA7, CNTN4, HSPB6, COL14A1, SMPDL3A, MXRA8, SPHKAP, NIPAL2, HEPH, PCDHB5, METTL24, NDN,
PCDHGB4, TBC1D3E, PAM, CEMIP, MMP2, HOXD12, PCDHGB7, SNAP91, PLAAT5, CTSO, HFM1, MASP1, CAPN6, RP11-798K23.5, MAGEH1, OLFML3, SELENOP, PDZRN3, RASL12, STON1, NLGN1, TCEAL2, PCDHGA3, MAN1A1, ANPEP,
CNRIP1, RSPO1, SPON2, ABCA6, ZNF454, LRFN5, KCND2, PAMR1, LRCH2, FAM131B, PCDHGA4, BCL2L10, ABCA8, RAB23, RET, MAP6, AC026369.1, ITM2B, BRINP1, EMILIN1, TPST1, GTF2IP4, SERPING1, LUM, LOC100421166,
DCAF12L2, SYNDIG1, RBM24, POMC, CTSK, RP11-703I16.3, MICU3, HGF, SOBP, EFEMP2, PTGDR, RBMXP4, PCDHGA12, CNTNAP3P1, H2BW2, LL0XNC01-240C2.1, PCDHGB2, RFX8, AMOT, CDO1, ZNF502, OLFML2B, TMEM132D, ISLR, PCDHGA11,
MAGED4B, SFRP1, PROS1, PCDHGA2, TCEAL7, WBP1L, MTCL3, DIRC1, FAP, CLMP, LRRC66, KCNK2, GSC, CLDN23, DOK5, ADAMTS5, PGM5P4, MAGED4, KANK2, FRZB, HYDIN2, PCDHA8, WIPI1, GNG8, TMEM204,
DIXDC1, PURG, FBLN1, GNA14, C8orf48, AKAP19, TIMP2, PTGFR, ATP5PBP5, COL6A3, CRHR1, ACSS3, TMEM200A, CLIP3, FNDC4, SERP2, SERINC1, C14orf132, C1QTNF5, XG, PENK, ABCA9, GPRASP2, HPSE2, MAF,
CCDC178, TMEM150C, TMEM35A, GSTA4, HSD17B14, CALD1, PCDHB7, RHOQ, CYS1, RND3, EBF3, ZMAT4, LIMS4, PF4V1, SLC7A8, CDH11, NPR2, RP5-981L23.2, ZCCHC24, TMEM252, LRRN1, RAB9B, GPNMB, USP9YP21, PCDHA2,
APPL2, TWIST1, AEBP1, BEND6, SGIP1, NEFM, CCDC71L, GPRASP1, THBS2, ZIM2, ZNF521, HOXA13, COL6A2, LPAR1, PCDHB4, TMSB15A, CORO2B, PBXIP1, DPP4, AGTR1, UBE2D3P3, TRPC4, AXIN2, MDFIC, ST6GALNAC5,
LCNL1, LRRN4CL, NFATC4, GOLGA6L5P, GRIA3, MDK, TRHDE, MFGE8, EVX2, RXFP1, KERA, CLIC4, WWTR1, RP11-137N23.1, CTHRC1, IRS1, TFAP2D, SSC5D, TEK, PKD2, S1PR1, ANKRD35, LTBP1, MMP16, MEDAG,
TMEFF1, TMEM100, TENM4, NR0B1, FAM114A1, PTN, PKIG, TGFB2, S1PR3, SGCD, PTGES3P1, GAS2, CDH13, PNMA8B, PDGFD, KDR, TMEM215, SCPEP1, CCDC184, ARMCX1, MIMS2, LAYN, EMILIN2, TSPYL5, BEX4,
EPS8, NAP1L3, NR2F2, COLEC12, RP13-565O16.2, TRPC3, SH3PXD2B, ADAMTS7, ST8SIA2, THY1, EDA2R, BACE1, PCDHGB3, MYZAP, MEGF10, HSPB2, CTSF, C11orf87, MAP3K5, ZNF135, SNCAIP, TSHZ3, COL6A1, ANTXR1, TRPA1
